Organism: Mus musculus
Source: CellMarker 2.0
Tissue: Cerebellum
Condition: Medulloblastoma

Marker genes (3):
- Aqp4 (aquaporin 4): experiment (PMID 31474569)
- S100b (S100 protein, beta polypeptide, neural): experiment (PMID 31474569)
- Slc1a3 (solute carrier family 1 (glial high affinity glutamate transporter), member 3): experiment (PMID 31474569)

Cell type: Astrocyte, Cerebellum, Medulloblastoma
Cell Ontology: CL:0000127
Papers: Single-cell Transcriptomics in Medulloblastoma Reveals Tumor-Initiating Progenitors and Oncogenic Cascades during Tumorigenesis and Relapse. Cancer cell 2019 (PMID 31474569)
